# AT1G18960 binding targets

Organism: Arabidopsis thaliana
Source: Plant Cistrome DAP-seq (O'Malley et al. 2016)
Assay: DAP-seq on native, methylated leaf genomic DNA
Peaks: 271
Target rule: peak summit from 1,000 bp upstream to 200 bp downstream of the gene start

Genes with a peak near their start (57):
ALDH7B4, AT1G11330, AT1G12050, AT1G15002, AT1G15015, AT1G15125, AT1G16260, AT1G17510, AT1G26815, AT1G54110, AT1G60060, AT1G67280, AT1G67410, AT1G67420, AT1G75340, AT2G01023, AT2G01440, AT2G32280, AT2G35760, AT2G35810, AT2G40116, AT3G27480, AT3G41761, AT3G50337, AT3G52790,
AT3G53250, AT3G57680, AT4G14100, AT4G15520, AT4G35670, AT4G39345, AT5G08391, AT5G57747, AT5G60430, AT5G65170, AtATG18a, BIM3, COPT3, CPL5, CRR2, CYP93D1, IQD31, LCV3, LEW1, MAP65-2, NAP1;3, PCR11, PFC1, RALFL21, RPN10,
SESA4, STM, TRZ1, WDR5b, XBAT32, Y14, ZIP7

Family: MYBrelated
Product: myb-like HTH transcriptional regulator family protein
GEO sample: GSM1925490
